MIR405
Arabidopsis thaliana, miEAA, miRBase Family precursor

microRNAs (3):
ath-MIR405a, ath-MIR405b, ath-MIR405d
